Organism: Candida albicans SC5314
Source: Gene Ontology annotations
Aspect: biological process
Evidence codes: IDA direct assay; IGI genetic interaction; IMP mutant phenotype

Genes annotated directly (1):
- GFA1 (glutamine--fructose-6-phosphate transaminase (isomerizing)): acts upstream of or within, IGI with SGD:S000001587 PMID:8636033; IDA PMID:9933591; IMP PMID:9933591

GO term: D-glucosamine biosynthetic process
The chemical reactions and pathways resulting in the formation of glucosamine (2-amino-2-deoxyglucopyranose), an aminodeoxysugar that occurs in combined form in chitin.
Identifier: GO:0006042
Synonyms: chitosamine biosynthesis; chitosamine biosynthetic process; glucosamine anabolism; glucosamine biosynthesis; glucosamine biosynthetic process; glucosamine formation
Parent terms: is a D-glucosamine metabolic process; is a glucosamine-containing compound biosynthetic process
